STK26
Homo sapiens, miEAA, miRTarBase mature

microRNAs (8):
- hsa-miR-124-3p
- hsa-miR-606
- hsa-miR-26b-5p
- hsa-miR-6856-3p
- hsa-miR-4323
- hsa-miR-4724-5p
- hsa-miR-589-3p
- hsa-miR-5000-5p
